IRF1 (interferon regulatory factor 1)
Homo sapiens, ChEA3 tissue library, prostate

Content: genes co-expressed with the factor in samples of this tissue

Co-expressed genes (300):
EMP1, RP11-631M6.3, ITPKC, FOSB, FOSL2, ZFP36, MIDEAS, RASGEF1B, NFKBIZ, ADAMTSL4, ADAMTS4, VMP1, MMP19, NR4A3, BHLHE40, YBX3, NDEL1, SCHIP1, AOPEP, SLC2A3, KLF6, SOCS3, CARINH, RND1, RPL29P14,
GADD45B, SMG1P7, TCF7, RP11-437B10.1, EGR1, ACOT11, HELB, PLEKHG2, LRRTM2, ZNF331, ARID5A, SMG6, AC010240.2, SOCS2, REL, SYTL4, ATP5PDP4, NPIPB4, ATF3, AC009060.1, CHD2, TRIM38, RRBP1, PER2, ZSWIM4,
FAM133B, TSC22D2, CFLAR, ALPK1, RP11-613M10.9, EGR3, ZNF274, CSRNP1, CNKSR3, SPACA6, PCSK7, SEMA4A, SPATA31G1, PHYKPL, ETF1P2, ATXN3, MAML2, CRISPLD2, RIPOR3, CYB5R4, RP11-9J18.1, BCL6, ZNF277, FRMD4B, FBXW4P1,
RUFY3, TRIM56, ATXN7, WTIP, AC017081.1, AC017081.3, STAG3, PDLIM3, GTF2IRD2, NR4A2, ZNF460, TLCD2, TRIB1, HSPE1P5, MRNIP, MCL1, BAZ2B, AKNA, ITK, USP36, ATXN1, SAMD4A, SOD2, ZNF655, RGPD5,
DLC1, RPGR, SYNE1, REV3L, PDE6A, METTL21A, DIP2C-AS1, EGR2, PLEKHM1P1, HYPK, RGS12, PLAGL1, SHROOM4, ARIH1, GSDMB, ADGRE2, RP11-391L3.5, TSSC2, APOL6, GGCX, RGPD8, RP11-16E23.4, SLC22A5, ELF2, AC073333.1,
LINC02898, ARL10, ANKLE1, AP000347.2, OLA1P3, BTG2, SYT2, GTPBP1, RORA, IL4R, IQCN, KLF8, AKR1B15, LARGE1, ZNF562, RBM47, AL023806.1, KCNK6, STAT3, NFATC1, MYORG, SERPINB9, SMG1, JUNB, C4BPB,
EXOSC3P1, SECISBP2, KDM6B, HLA-L, PHLDB1, RP11-455G16.1, POLR2J3, SLC14A2, ECHDC2, ADAMTS9, APOL4, TACC2, ANKRD36, RP11-745A24.1, ZNF333, MAGI2, DENND3, ITGA5, TTLL3, FOS, PLEKHH2, MARK2P8, HIC1, CCDC125, KYNU,
GPRASP1, GSAP, CHST12, AC079753.4, ZNF83, NIBAN3, C5AR1, FGF13, TEP1, PIEZO2, RNF144B, KLRD1, AC109486.1, RBPMS, AHI1, PIGL, NFKBID, CYP3A5, AF111168.1, SPDYA, TGIF1, NFATC2, KLF2, UNC80, AUTS2,
LMCD1, ZNF440, TMEM106A, HINFP, NR4A1, ARID1B, XAF1, RP11-347C12.1, PALLD, COL27A1, C12orf76, CIITA, AASS, KSR1, NFIL3, RPS20P22, KIR3DX1, C2CD3, PNRC1, OPA3, AC008072.1, GTF2IRD2B, GADL1, RPL3P6, NLRC5,
CA5B, SAMD4B, VPS37B, PPP1R15A, ENOSF1, PPP1R12B, MROH5, RUNX1, BCL2, ANKRD44, EHBP1L1, GSTO2, AMZ2P2, RP11-188C12.2, PLA2R1, RP11-10O17.1, PAPPA, RNF152, LRRC4, PRKCH, CLEC2D, HSD17B2, ALG11, FGFR1, SLC22A20P,
COA1, MKRN5P, TPCN2, TCAF2, DNHD1, ERVW-1, ALOX12P2, ITPRIP, WDR27, ZNF532, MYO1F, TVP23C, S1PR3, AL136097.1, GLB1L3, SMG1P3, FAM131A, SPDYE10, ABCA5, TSPYL2, KLF4, STARD9, DPH1, RILPL2, RP1L1,
PMM2, MTO1, HSPD1P11, FBXO32, AP4S1, RP11-420A21.1, SLC27A1, RP11-308D16.2, PML, CYTH1, ATP6V0E1P1, ANKRD36B, LRRK1, FKRP, KCNC4, IRGQ, EVA1C, CSPG4P12, KLHL6, YPEL2, LRCH3, ICOSLG, SMG1P1, CACNB4, TCF7L2
